Gene list: MATK
Organism: Homo sapiens
Source: Harmonizome dataset MSigDB Cancer Gene Co-expression Modules
Set type: co-expressed gene
Association: gene-gene associations by co-expression of genes across collections of microarray samples
Measurement: gene expression by microarray or RNA-seq
megakaryocyte-associated tyrosine kinase. The protein encoded by this gene has amino acid sequence similarity to Csk tyrosine kinase and has the structural features of the CSK subfamily: SRC homology SH2 and SH3 domains, a catalytic domain, a unique N terminus, lack of myristylation signals, lack of a negative regulatory phosphorylation site, and lack of an autophosphorylation site. This protein is thought to play a significant role in the signal transduction of hematopoietic cells. It is able to phosphorylate and inactivate Src family kinases, and may play an inhibitory role in the control of T-cell proliferation. This protein might be involved in signaling in some cases of breast cancer. Three alternatively spliced transcript variants that encode different isoforms have been described for this gene. [provided by RefSeq, Jul 2008] (NCBI Entrez Gene Database, 4145)
Link: http://www.broadinstitute.org/gsea/msigdb/cards/GNF2_MATK

Genes (25):
- MATK (megakaryocyte-associated tyrosine kinase)
- KLRK1 (killer cell lectin like receptor K1)
- GZMA (granzyme A)
- TRD (T cell receptor delta locus)
- ABHD17A (abhydrolase domain containing 17A, depalmitoylase)
- KLRB1 (killer cell lectin like receptor B1)
- RASSF1 (Ras association domain family member 1)
- PRKCH (protein kinase C eta)
- PTPN4 (protein tyrosine phosphatase non-receptor type 4)
- ZAP70 (zeta chain of T cell receptor associated protein kinase 70)
- BTN3A3 (butyrophilin subfamily 3 member A3)
- PRF1 (perforin 1)
- PTGDR (prostaglandin D2 receptor)
- KLRD1 (killer cell lectin like receptor D1)
- ARHGEF3 (Rho guanine nucleotide exchange factor 3)
- IL2RB (interleukin 2 receptor subunit beta)
- S1PR5 (sphingosine-1-phosphate receptor 5)
- ARL4C (ARF like GTPase 4C)
- CTSW (cathepsin W)
- IL18RAP (interleukin 18 receptor accessory protein)
- SUN2 (Sad1 and UNC84 domain containing 2)
- CD247 (CD247 molecule)
- GZMH (granzyme H)
- NKG7 (natural killer cell granule protein 7)
- GZMM (granzyme M)
